ampdependent
Homo sapiens, Harmonizome dataset GeneRIF Biological Term Annotations

Set type: biological term
Association: gene-biological term associations from literature-supported statements describing functions of genes
Measurement: association by literature curation

Genes (22):
- ADRB1 (adrenoceptor beta 1)
- PSMC5 (proteasome 26S subunit, ATPase 5)
- SRSF7 (serine and arginine rich splicing factor 7)
- NR1I2 (nuclear receptor subfamily 1 group I member 2)
- ADCY3 (adenylate cyclase 3)
- CNR1 (cannabinoid receptor 1)
- PRKACA (protein kinase cAMP-activated catalytic subunit alpha)
- GPR65 (G protein-coupled receptor 65)
- DNM1L (dynamin 1L)
- PRDX1 (peroxiredoxin 1)
- ABL1 (ABL proto-oncogene 1, non-receptor tyrosine kinase)
- AKAP5 (A-kinase anchoring protein 5)
- TRPV1 (transient receptor potential cation channel subfamily V member 1)
- NGFR (nerve growth factor receptor)
- IL4 (interleukin 4)
- SLC9A1 (solute carrier family 9 member A1)
- MAPT (microtubule associated protein tau)
- PRKAA1 (protein kinase AMP-activated catalytic subunit alpha 1)
- PRKACB (protein kinase cAMP-activated catalytic subunit beta)
- GATA6 (GATA binding protein 6)
- PRKAA2 (protein kinase AMP-activated catalytic subunit alpha 2)
- CAV1 (caveolin 1)
